Organism: Rattus norvegicus
Source: Gene Ontology annotations
Aspect: biological process
Evidence codes: IBA biological aspect of ancestor; IEA electronic annotation; IMP mutant phenotype; ISO sequence orthology

Genes annotated directly (2):
- Bnc1 (basonuclin zinc finger protein 1): acts upstream of or within, ISO | involved in, IBA; IEA
- Prr7 (proline rich 7 (synaptic)): involved in, IMP PMID:27458189; IEA; ISO

Further genes annotated to more specific terms (36):
Mars1, Sirt7, Smarca4, Heatr1, Dedd, Baz2a, Erbb2, Eif2ak3, Flna, Dhx33, Nop53, Pwp1, Macroh2a2, Nol11, Zmpste24, Ddx11, Ubtf, Mtor, Phf8, Utp15, Wdr43, Ppp1r15a, Ubtfl2, Maf1, Atf4,
Ippk, Carm1, Lyar, Smarcb1, Wdr75, Rasl11a, Nucleolin, Crebbp, Macroh2a1, Pih1d1, Smarca5

GO term: regulation of transcription by RNA polymerase I
Any process that modulates the frequency, rate or extent of transcription mediated by RNA polymerase I.
Identifier: GO:0006356
Synonyms: regulation of transcription from Pol I promoter; regulation of transcription from RNA polymerase I promoter
Parent terms: is a regulation of DNA-templated transcription
Regulates: regulates transcription by RNA polymerase I
Child terms with annotated genes: negative regulation of transcription by RNA polymerase I (9); positive regulation of transcription by RNA polymerase I (27); regulation of transcription of nucleolar large rRNA by RNA polymerase I (16); regulation of termination of RNA polymerase I transcription (1)
